# piRNA-mediated gene silencing by mRNA destabilization

Organism: Sus scrofa
Source: Gene Ontology annotations
Aspect: biological process
Evidence codes: IEA electronic annotation

A cytoplasmic post-transcriptional gene silencing pathway in which piRNAs direct the cleavage of target mRNAs. The target mRNA, often transcribed from a transposable element, is destabilized by the activity of a PIWI class endonuclease within the piRNA-induced silencing complex. This may also be accompanied by mRNA deadenylation and decapping.

Genes annotated directly (3):
- GTSF1 (gametocyte specific factor 1): involved in, IEA
- PIWIL1 (piwi like RNA-mediated gene silencing 1): involved in, IEA
- PIWIL2 (piwi like RNA-mediated gene silencing 2): involved in, IEA

Identifier: GO:0140991
Parent terms: is a regulatory ncRNA-mediated post-transcriptional gene silencing; is a mRNA destabilization
